ICD10:Q783
Homo sapiens, DISEASES (Jensen lab), knowledge channel; confidence from 1 to 5

Genes annotated directly (1):
- TGFB1 (transforming growth factor beta 1): confidence 5, MedlinePlus
